Transcription factor: NACC2 (NACC family member 2)
Species: Homo sapiens
Database: ChEA3 tissue library, innate immunity
Content: genes co-expressed with the factor in samples of this tissue

Co-expressed genes (300):
CELSR1, ZMAT3, ALKBH5, SPTBN2, MEGF8, NINL, RTL6, CMTM4, USP22, NES, GPRASP2, C1orf226, ANKRD50, DENND2B, DAG1, ARHGAP35, IGDCC4, VGLL4, TIMP2, SPARC, YES1, CDC42BPA, GPRC5B, NDFIP1, MPDZ,
NCKAP1, ARHGAP39, MID1, MYH10, FAT1, SORT1, DCTN1, SYT11, TJP1, IRS1, TMEM200C, PLXNA2, ENAH, EN2, WWTR1, CLSTN1, FKBP9, DYNC1H1, PRRC2B, CTTN, PIP4K2B, FGFR1, SIPA1L2, SPTBN1, NOS1AP,
PAX3, DENND2A, RAB6B, MAP4, SORBS2, KAZN, DZIP1, CLCN3, MSL1, CNTNAP2, KALRN, DIP2C, EFNB2, KCNA2, PCDHB2, ARHGEF25, SCRN1, CDH2, SMARCA1, PLS3, YAP1, CLIP3, TUSC3, FMN2, CCDC102B,
FAM168B, AMOTL1, DYNC1LI2, SMARCC2, SGCB, PCDHB10, PCDH7, DBN1, CNN3, LGR4, NRCAM, PODXL, FARP1, GPRASP1, AXIN2, TTC3, PAM, LRP6, JAM3, UCHL1, PCDHB5, SDK1, IL17D, CAMSAP1, DAB1,
MMP16, AP2B1, PAFAH1B1, FRMD4A, PTPN21, SYNM, C14orf132, VANGL2, TRIM9, DRAXIN, PDZRN3, MAP1B, ZFYVE9, TENM3, COL5A2, ID4, BTRC, PTPN13, ZNF423, BACE1, FAM171A1, GUCY1A2, ABI2, ANK2, LRATD2,
CNOT12, ZIC4, ADGRL2, RNF182, PNMA8A, BCL9, DDAH1, ANTXR1, EXD2, SLC35F1, TCAF1, IGF2BP2, COL1A2, TCEAL7, PARD3, POU3F3, PRICKLE2, SOX9, PCDHGB6, NCAM2, CHST3, ARMCX3, PEG3, EXTL3, IFT140,
LRRC4C, SERINC1, LCA5, TMEM132D, SEPTIN2, SALL2, WASF3, SORBS1, DPYSL4, YLPM1, NOVA2, COL4A5, KIF5A, DLG5, PCDHA6, PPP1CB, RABGAP1, ABCA3, FAM184A, RUFY3, ZNF536, CACNG4, RAB11FIP3, CAP2, SEMA6A,
ANKRD6, BEX3, CHN1, SCAMP1, PDE3A, MYEF2, PJA2, SPIN1, KIF3C, DDR1, GLI3, FAM171B, PNMA2, B4GALNT4, CRB2, PCDHGB4, NUDT3, PCDHGB7, DCLK1, PTPN11, WNT3, EPB41L4B, PGM2L1, MAGI1, CPE,
TRPC1, CASD1, B4GAT1, TMEM132C, DIRAS1, MEX3A, ZNF711, AGAP1, DCLK2, KIF1A, GRIA1, KIAA1549L, TOX3, PREPL, FGF11, PFN2, CELSR2, SV2A, DST, PRXL2A, CXADR, TCEAL4, NLGN4X, NAP1L3, ENOX1,
ZNF532, CFDP1, GSK3B, ADCY6, MEIS3, KIF5C, ZIC1, TMEM65, GYG2, CBX1, FEZ1, IDS, ADGRB2, ARFGEF3, SOX1, MAP6, PHF21B, COL11A1, HTATSF1, ZNF664, IGF1R, SLC8A3, VAT1L, DPYSL5, MBOAT2,
SNAP91, ITSN1, CRMP1, DNALI1, LLGL1, GRIK5, SEPTIN11, FUBP3, MAGEF1, TP53INP1, RP3-403A15.5, CASTOR3P, QKI, TRIB2, MAP9, CBY1, GPM6B, RNF40, CORO2B, GBX2, NAP1L2, TMEFF2, PTPRG, SGCE, SLAIN1,
TSPYL4, MARK1, MN1, ADGRL3, LYPD1, ST8SIA1, NDRG4, LSM14A, CACHD1, SPTAN1, PCDH10, PTPRD, IL17RD, NMNAT2, MPP2, PTPRF, HNRNPA3P6, JAM2, CPLX2, ELMOD1, RND2, LRCH2, BCHE, DAB2IP, PROM1
